Organism: Bos taurus
Source: Gene Ontology annotations
Aspect: biological process
Evidence codes: IBA biological aspect of ancestor; IEA electronic annotation; ISS sequence or structural similarity

Genes annotated directly (2):
- HORMAD1 (HORMA domain containing 1): involved in, ISS; IEA
- HORMAD2 (HORMA domain containing 2): involved in, ISS; IEA

Genes annotated directly: involved in, IBA (4):
PPP2R5D, REC8, SGO1, SGO2

Further genes annotated to more specific terms (4):
MEIKIN, BUB1B, PPP2R1A, LOC132344360

GO term: meiotic sister chromatid cohesion
The cell cycle process in which sister chromatids of a replicated chromosome are joined along the entire length of the chromosome during meiosis.
Identifier: GO:0051177
Parent terms: is a sister chromatid cohesion
Child terms with annotated genes: meiotic sister chromatid cohesion, centromeric (4)
